microRNA set: Homologous DNA Pairing and Strand Exchange
Species: Homo sapiens
Database: miEAA, miRPathDB Reactome mature

microRNAs (4):
- hsa-miR-99b-3p
- hsa-miR-193b-3p
- hsa-miR-215-5p
- hsa-miR-192-5p
